# mitotic DNA replication initiation

Organism: Danio rerio
Source: Gene Ontology annotations
Aspect: biological process
Evidence codes: IBA biological aspect of ancestor; IEA electronic annotation

Any DNA replication initiation involved in mitotic cell cycle DNA replication.

Genes annotated directly (3):
- pola1 (polymerase (DNA directed), alpha 1): involved in, IEA
- mcm3 (minichromosome maintenance complex component 3): involved in, IBA
- mcm2 (minichromosome maintenance complex component 2): involved in, IBA

Identifier: GO:1902975
Synonyms: DNA replication initiation involved in mitotic cell cycle DNA replication
Parent terms: is a nuclear cell cycle DNA replication initiation; is a mitotic cell cycle process; part of mitotic DNA replication
